Organism: Homo sapiens
Source: DISEASES (Jensen lab), knowledge channel; confidence from 1 to 5

Genes annotated directly: confidence 5, MedlinePlus | confidence 4, UniProtKB-KW (18):
ACP4 AMBN AMELX AMTN DLX3 ENAM FAM20A GPR68 ITGB6 KLK4 LAMB3 MMP20 ODAPH RELT SACK1H SLC24A4 SP6 WDR72

Genes annotated directly: confidence 4, UniProtKB-KW (7):
CNNM4 LTBP3 PEX1 PEX6 ROGDI SLC10A7 SLC13A5

Genes annotated directly: confidence 5, MedlinePlus (6):
ARHGAP6, COL17A1, COL7A1, KLF14, LAMA3, LAMC2

Term: ICD10:K039
